Organism: Homo sapiens
Source: Probes & Drugs

Targets (4):
- PTGER4 (prostaglandin E receptor 4): biochemical pActivity 5.03
- HPGDS (hematopoietic prostaglandin D synthase): biochemical pActivity 6.16
- SLCO2A1 (solute carrier organic anion transporter family member 2A1): biochemical pActivity 6.36
- PTGER3 (prostaglandin E receptor 3): biochemical pActivity 5.37

Compound: AH-23848
